GO term: positive regulation of cellular response to heat
Species: Bos taurus
Database: Gene Ontology annotations
Description: Any process that activates or increases the frequency, rate or extent of cellular response to heat.
Identifier: GO:1900036
Synonyms: activation of cellular response to heat stress; positive regulation of cellular response to heat stress; up regulation of cellular response to heat stress; up-regulation of cellular response to heat stress; upregulation of cellular response to heat stress
Parent terms: is a positive regulation of cellular process; is a positive regulation of response to stimulus; is a regulation of cellular response to heat
Regulates: positively regulates cellular response to heat
Aspect: biological process
Evidence codes: IEA electronic annotation

Genes annotated directly (1):
- IER5 (immediate early response 5): involved in, IEA
